Gene list: Renin-Angiotensin-Aldosterone System in Myocardial ischemia
Species: Homo sapiens
Database: Enrichr library Elsevier Pathway Collection
Set type: genes taking part in a curated pathway
Resource: http://www.transgene.ru/disease-pathways/

Genes (19):
CTSG MAS1 CMA1 HSD3B2 AGT NR3C2 ACE CYP11B1 NPPB CYP11B2 CYP21A2 AGTR2 CYP11A1 REN NPR2 NPPA ACE2 NPR1 AGTR1
